# protein phosphatase type 1 regulator activity

Organism: Homo sapiens
Source: Harmonizome dataset GO Molecular Function Annotations
Set type: molecular function
Association: gene-molecular function associations from curated gene annotations
Measurement: association by literature curation

Modulation of the activity of the enzyme protein phosphatase type 1. (Gene Ontology, GO_0008599)

Genes (12):
NSFL1C, PHACTR1, PHACTR3, PHACTR4, PPP1R15A, PPP1R16B, PPP1R1B, PPP1R7, PPP1R8, UBXN2A, UBXN2B, WBP11

Link: http://amigo.geneontology.org/amigo/term/GO:0008599
